Epithelial cell_Colon_Human
Homo sapiens, Harmonizome dataset CellMarker Gene-Cell Type Associations

Epithelial cell cell from Colon tissue from Human (CL_0000066) (CellMarker)

Set type: cell type
Association: gene-cell type associations by data aggregation
Measurement: association by data aggregation

Genes (33):
TRPM5, PTPRC, ASCL2, UBD, CCL13, LEFTY1, TAGLN2, CLDN4, CDH3, CA1, CCL7, CHGA, PPM1G, CDH1, FABP1, BEST4, LGR5, MUC2, ATG5, SCGN, C8G, KDM5A, HCK, SLC26A2, TNFRSF11A,
CCL20, PRDX5, EPCAM, TRIM31, SLC26A3, SKAP2, CDC25C, TFF1
